Organism: Gallus gallus
Source: Gene Ontology annotations
Aspect: biological process
Evidence codes: IEA electronic annotation

Genes annotated directly (1):
- PPARG (peroxisome proliferator-activated receptor gamma): involved in, IEA

Further genes annotated to more specific terms (85):
A0A8V0X8L8 A0A8V0YJ50 A0A8V1A4S8 ABCA1 ABCA12 ABCA13 ABCA2 ABCA3 ABCA5 ABCB1 ABCG1 ABCG4 ACACB ACSL5 ADIPOQ ANGPTL3 ANGPTL4 APOA1 APOA1BP APOA4 APOB ARV1 AVPR1B BMP4 BMP7
C1QTNF1 CAV1 CD36 CDC50A CRHR1 CRY2 CYP19A1 DENND5B EEPD1 EGF EPRS FASLG FIS1 GAL GDF9 GHRL GNRH1 IKBKE ITGAV ITGB3 KCNK9 LAMTOR1 LDLRAP1 LEP LIPG
LOC101750560 LPCAT3 LPL MIF NKX3-1 NR1H3 NUS1 OSBPL6 PCSK9 PITPNM2 PLA2G10 PLA2G7 PLA2R1 PLIN2 PLIN3 PLIN4 PLIN5 PLTP PPARA PRELID1 PTCH1 SCARB1 SCP2 SHH SIRT1
SPP1 SREBF2 SURF4 SYK THBS1 TMEM97 TNFRSF11A TNFSF11 TRIAP1 ZC3H12A

GO term: regulation of lipid localization
Any process that modulates the frequency, rate or extent of lipid localization.
Identifier: GO:1905952
Synonyms: regulation of lipid localisation
Parent terms: is a regulation of localization
Regulates: regulates lipid localization
Child terms with annotated genes: regulation of lipid transport (71); negative regulation of lipid localization (15); positive regulation of lipid localization (57)
